# chitobiosyldiphosphodolichol beta-mannosyltransferase activity

Organism: Bos taurus
Source: Gene Ontology annotations
Aspect: molecular function
Evidence codes: IEA electronic annotation

Catalysis of the reaction: an N,N'-diacetylchitobiosyl-diphospho-di-trans,poly-cis-dolichol + GDP-alpha-D-mannose = a beta-D-Man-(1->4)-beta-D-GlcNAc-(1->4)-alpha-D-GlcNAc-diphospho-di-trans,poly-cis-dolichol + GDP + H+.

Genes annotated directly (1):
- ALG1 (ALG1 chitobiosyldiphosphodolichol beta-mannosyltransferase): enables, IEA

Identifier: GO:0004578
Parent terms: is a beta-1,4-mannosyltransferase activity; is a GlcNAc(2)-PP-Dol mannosyltransferase activity
